microRNA set: GO0050427 3 phosphoadenosine 5 phosphosulfate metabolic process
Species: Homo sapiens
Database: miEAA, miRWalk GO mature

microRNAs (10):
hsa-let-7b-5p hsa-miR-100-5p hsa-miR-124-3p hsa-miR-18a-5p hsa-miR-199a-5p hsa-miR-24-3p hsa-miR-26b-5p hsa-miR-335-5p hsa-miR-631 hsa-miR-7-5p
